Organism: Homo sapiens
Source: ChEA3 tissue library, osteoblast
Content: genes co-expressed with the factor in samples of this tissue

Co-expressed genes (300):
WDR82, MED1, ADNP, QSER1, ICMT, ZNF92, KAT6A, USP7, GANAB, HMGXB4, SMG7, PBRM1, TNPO3, AARS1, SEPTIN9, NCOA5, DCAF1, EIF4G2, METTL4, WASF2, POFUT1, UBTF, FAM168B, XPO7, PUM2,
RP11-381E24.1, ZNF678, TUBGCP3, PRDM4, CUL1, SENP1, TTC4, QSOX2, SMAP2, ATG9A, INO80, RP5-1028K7.3, PREP, DROSHA, FGFRL1, EIF4G1, NFYA, SELENOI, CASP2, ZNF507, UBR7, ZBTB39, POGLUT3, TLE3, ADGRA3,
RTL6, AGK, CAMSAP1, MIEF1, CCDC47, U47924.6, C18orf54, MTMR12, NECTIN1, ALG10, ALG10B, EYA2, HIRA, POGK, SLC1A5, PCDHGC3, FOXJ2, THAP12, BAG5, RNF4, TFCP2, PURB, PNMA1, CUZD1, RBFOX2,
DPY19L1, ZNF180, STT3A, GOLIM4, ELF4, BAZ1B, OBI1, MBTPS2, UBE3C, RP4-657E11.10, TOP2B, TULP3, ZMIZ1, FCF1P2, PTPN9, CEP135, DHX9, SLC7A1, RAB14, AADAT, TOMM70, API5, RBBP6, ZBTB14, DGCR8,
SCML2, LARP4B, SMARCAD1, KIF1B, ZNF730, PXK, KLHDC10, NUP214, LGI2, USP13, XYLT1, GTF3C4, HEATR1, UBQLN2, ARCN1, TCF12, LRRCC1, THNSL1, XPO6, CCNJ, SLC25A15, UBN1, TGFBI, CPAP, TENT4A,
GALNT2, VANGL1, GUF1, BCLAF1, TXNDC5, ZNF146, EIF4H, PEG10, ZNF443, CDYL2, ERLIN1, ZBED4, ATP11A, PITRM1, HNRNPA1P16, GPATCH11, CREB3L2, CDC14A, CS, HNRNPR, TEX36, CAPRIN1, ZNF184, FAF2, ZNRF3,
ARHGAP35, ELOVL4, RMI1, ZNF107, BZW1P2, ATXN7L3B, AHCTF1, NUP50, CARM1, MAPK1, C4orf46, TMEM109, HIC2, GPATCH8, SRPRA, STK24, ARL2BP, ALKBH8, DCAF12, CTD-2116N17.1, ZFP1, SCMH1, COX10, BCL9, CKAP5,
SMC3, YWHAZ, VSTM4, MAGI3, EMP1, NRAS, MRPS31P4, SPECC1L, RAB7B, YME1L1, NIPBL, DCLRE1B, SMCHD1, POLR3B, AFG3L2, HLTF, NOSTRIN, ANXA2, PRKAR2A, ZNF34, CCDC88A, SLC35B4, MBNL3, TEX261, XPO1,
SYCP2, ELFN1, RDX, SUPT16H, AGFG1, SLC36A4, SAMD1, RP11-27I1.4, VEZF1, NCOA6, ZNF142, SYNCRIP, KLF6, GALNT4, SIRT1, PRPS1P2, ZKSCAN2, IPO8, XPO4, TRPC3, E2F8, SETD5, CCNY, MTPN, NCBP1,
KPNA3, NRBP1, STX2, GSPT2, ZFP91, GTF2A1, TATDN2, MACO1, CREB3L1, CCNB3, ZNF592, TAF5L, KAT14, H2BW2, RALGPS2, URB2, ACVR1, EPRS1, RNF122, SPRED2, GNB1, CBL, ASXL2, AKAP1, RRBP1,
ZFP69, CBX5, ADAM12, CHAMP1, HEATR6, NUP153, CTC-359D24.3, CWC22, RP11-603B24.2, ULBP3, PARN, NAF1, PRDM10, PDE8A, MED14, FBXO45, SASS6, MYO10, FAR1, ZNF318, BEND5, OSBPL6, KPNB1, NAA50, BEND3,
OTUD7A, FAM120A, ARID1A, NUP58, KDELR2, TUBB3, HIPK1, ZDHHC5, TLCD3A, FAM171A1, GAREM2, ISY1-RAB43, XKR8, ICE1, NLN, USP14, RPRD2, TMEM81, ZNF473, UGDH, ZNF697, EVL, DOK5, JARID2, MMGT1

Transcription factor: CTCF (CCCTC-binding factor)
